Organism: Drosophila melanogaster
Source: Gene Ontology annotations
Aspect: molecular function
Evidence codes: IMP mutant phenotype

Genes annotated directly (1):
- CG8051 (uncharacterized protein): enables, IMP PMID:40241296

GO term: beta-hydroxybutyrate transmembrane transporter activity
Enables the transfer of beta-hydroxybutyrate from one side of a membrane to the other. Beta-hydroxybutyrate is the conjugate base of (R)-3-hydroxybutyric acid.
Identifier: GO:0097253
Synonyms: (R)-3-hydroxybutyrate transmembrane transporter activity; 3-hydroxybutanoic acid transmembrane transporter activity
Parent terms: is a fatty acid transmembrane transporter activity; is a alcohol transmembrane transporter activity
